# Dopamine

Organism: Homo sapiens
Source: Harmonizome dataset CTD Gene-Chemical Interactions
Set type: chemical
Association: gene-chemical associations by manual literature curation
Measurement: association by literature curation

Catechol in which the hydrogen at position 4 is substituted by a 2-aminoethyl group. (Chemical Entities of Biological Interest Ontology, CHEBI_18243)

Genes (108):
DRD1 CPT1A NDUFS4 FOS CHRNA6 BAX KCNJ6 DRD3 GRIA2 EN2 HTR2A ADORA1 AGT MTOR RGS3 SLC18A1 HMOX1 EN1 SLC6A4 ADRA2C COMT PINK1 MAPK3 ALDH2 GRIN1
GRK6 INS CHRM5 GRM5 BBC3 HIF1A MAPT DRD4 SLC6A2 MAPK8 TNF CASP3 GNRH1 SLC18A2 CHRNA3 CYP2E1 SYN1 GDNF NOS2 OPRK1 NPPC NOS1 CHRNB4 SNCA TAAR1
GSTP1 BDNF GCLC SCT ADRB2 GRIA1 PRKCD HTR3B GSTA1 SULT1A1 CREB1 PARP1 CYP2D6 BCL2 CYP2C9 GCH1 SLC22A2 TDO2 CAT PRKN CYP1B1 HTR3A G6PD JUN GHRL
SLC22A16 HTR2C MAPK1 CASP7 SULT1A3 MTR NR3C1 SLC22A1 SLC6A3 TP53 ADRA2A GCLM HRH1 POMC CYP1A1 PRL RPS6KB1 HCRTR1 MAOB SYN2 KCNA1 BNIP3 NTF3 DBH DRD2
SLC25A14 SYN3 TH CAMK2A CYP1A2 CYP3A4 GSTM1 CHRNB2

Link: http://ctdbase.org/detail.go?type=chem&acc=D004298
